# TAF1 A549 hg19

Organism: Homo sapiens
Source: Enrichr library ENCODE TF ChIP-seq 2015
Set type: target genes near binding peaks of a transcription factor in ChIP experiments
Resource: http://genome.ucsc.edu/ENCODE/downloads.html

Genes (511):
AAGAB, ABCB7, ABCC2, ACOX1, ACSL3, ACTR2, ADAT2, AGFG1, AGGF1, AGK, ALG10B, ALG5, ANAPC1, ANKRD13C, ANKRD13C-DT, ANXA1, AQR, AREL1, ARF6, ARL14EP, ASB16-AS1, ASH2L, ATAD2B, ATAD5, ATP5F1B,
ATP5IF1, ATP6V1G1, ATR, ATXN2, BBS10, BBS4, BCLAF1, BDNF-AS, BFAR, BRD8, BTF3, BTG1, BUD23, C11ORF48, C11orf58, C12orf60, C3orf38, CALM1, CALM2, CAND1, CAPZA1, CBLL1, CCDC43, CCDC97, CCNK,
CCT5, CCT6A, CCT6B, CCT7, CDC27, CDC50A, CDC6, CEBPZ, CENPK, CENPO, CEP20, CETN3, CFL1, CHUK, CIAO2A, CITED2, CITED4, CKAP2, CKS2, CLHC1, CLNS1A, CLTA, COA1, COA4, COA5,
COG8, COPS4, COPS5, COPZ1, COQ5, COX11, COX5B, COXFA4, CPSF2, CPSF7, CSKMT, CSNK1A1, CSPP1, CSTF3, CWC22, CWF19L2, CYCS, DCAF10, DCAKD, DDX47, DDX5, DDX54, DENR, DHODH, DNAJA3,
DNAJC30, DNAL1, DNTTIP2, DPM1, ECI1, EEF1AKMT2, EIF1AD, EIF2B1, EIF2B4, EIF2S2, EIF3D, EIF3K, EIF3M, EIF4A2, EIF4G2, EIPR1, ELMOD3, ELP4, EMC7, EME1, EME2, EMG1, ERAL1, ERI2, EXOC7,
EXOSC2, EXOSC4, FANCM, FBL, FBXO36, FBXW2, FCF1, FDPS, FEM1A, FEM1B, FMNL2, FRS2, FUS, FYRD1, G6PD, GADD45GIP1, GAPDH, GARS1, GAS5, GEMIN6, GPATCH3, GPATCH4, GPHRB, GRIPAP1, GRPEL2,
GTF2H3, GTF3C5, H2AC17, H2AC4, H2AZ1, H2BC10, H3C2, H4C14, H4C15, H4C3, HAP1, HARS2, HASPIN, HAUS6, HIGD2B, HJURP, HNRNPA0, HNRNPC, HNRNPH1, HNRNPM, HNRNPUL1, HSP90AA1, HSP90AB1, HSPA2, HSPA4,
IDH3B, IER3, IGHMBP2, INTS12, INTS5, IQCH, IREB2, IRF1, IST1, ITPR1, IWS1, KARS1, KAT8, KATNBL1, KCNQ1OT1, KCTD9, KHDC4, KIAA0753, KIF18B, KIF20A, KPNA2, KRR1, KYNU, LEO1, LETMD1,
LIAS, LIN7C, LLPH, LOC100129387, LOC100131234, LOC100287015, LOC100288842, LOC100289341, LOC100506012, LOC100506804, LOC100507246, LOC100507634, LOC256880, LOC401397, LOC644656, LOC728407, LOC81691, LTAP1, LUC7L3, MAGOHB, MARS2, MAT2A, MCPH1, MED1, MED11,
MED21, METAP2, METTL18, METTL2A, MIR1538, MIR4519, MKRN2, MLPH, MNAT1, MON2, MPHOSPH10, MPLKIP, MRFAP1, MRM2, MRPL1, MRPL20, MRPL21, MRPL22, MRPL27, MRPL32, MRPL38, MRPL44, MRPL58, MRPS11, MRPS12,
MRPS16, MRPS2, MRPS23, MRPS27, MRPS34, MTERF4, MTF2, MTIF2, MYBBP1A, MYLIP, MYLK-AS1, NCOR1, NDUFA7, NDUFAF1, NDUFAF7, NEK9, NFAT5, NGRN, NIF3L1, NIP7, NIT1, NKAP, NOC3L, NOL10, NOL11,
NOP2, NOP56, NOP58, NPM1, NRDC, NSL1, NUDT1, NUF2, NUP107, NUP133, NUP85, NUP88, NUSAP1, NXF1, OGT, OIP5, ORC5, PARG, PCDH9, PDCD7, PEX12, PGS1, PHAX, PHB2, PIGL,
PIH1D1, PKM, PLEKHM3, PLK2, PMAIP1, PMPCB, PMS2, PNN, PNRC2, POLQ, POLR1A, POLR2A, POLR2B, POLR3D, PPFIBP1, PPID, PPIH, PPM1G, PPP1R12B, PPP2R5E, PRPF38B, PRR13, PSMA3, PSMB4, PSMC3IP,
PSMC5, PSMC6, PSMD4, PSMD5, PSPH, PTAR1, PTCD2, PTCD3, PTMA, PTPN11, PTRH2, PTRHD1, PWP1, RABGEF1, RABGGTB, RAD51C, RANBP2, RBM14, RBM14-RBM4, RBM26-AS1, RBM34, RBM4, RCHY1, RERE, RETSAT,
RHBDD1, RNASEH1, RNASEH1-DT, RND1, RND3, RNF121, RNF34, RPL13, RPL18, RPL23A, RPL26, RPL3, RPL35, RPL35A, RPL39, RPL9, RPLP0, RPP38-DT, RPS13, RPS16, RPS17, RPS23, RPS24, RPS28, RPS8,
RPS9, RRAGA, RRP15, RSBN1L, RSF1, RSRC2, SACK1D, SAR1B, SART1, SAT1, SBNO2, SCD, SEC61G, SELENOI, SERP1, SERTAD1, SETD5, SF3A3, SF3B1, SF3B3, SFN, SGO1, SLC25A16, SLC25A3, SLC25A6,
SLC30A6, SLC35A3, SLC35A4, SLC71A1, SLIRP, SLX1A, SLX1B, SMARCD2, SMG5, SMG8, SNAPC3, SNHG1, SNHG12, SNHG29, SNHG32, SNHG5, SNHG7, SNHG8, SNORD104, SNRNP27, SNRPA1, SNX17, SPAG5, SPCS2, SRP19,
SRP68, SRSF1, SSBP1, ST7L, STAG3L2, STAG3L3, STK17A, STRAP, SUPT4H1, SUPT5H, SYNM, TAF12, TAF15, TATDN3, TBCE, TEFM, TERF2IP, TGS1, THAP2, THAP6, THAP7, THSD1P1, THUMPD3, TIGD1, TIMM22,
TIMM23, TIMMDC1, TLE3, TM2D3, TMEM128, TMEM267, TMSB10, TOMM7, TOMM70, TOR1A, TPRKB, TRAPPC12, TRAPPC2L, TRAPPC6B, TRIM4, TRIP4, TRMT61B, TRNT1, TSC1, TSEN2, TTC17, TUBA1C, TUBGCP5, TXNDC17, UBAP1,
UBAP2L, UBE2W, UBE3B, UGDH, UNC50, USP21, USP32, USP8, UTP11, VAMP1, VCPKMT, VMP1, VPS25, VPS33A, VPS33B, WBP11, WDR48, WDR73, XPC, XRCC5, XRRA1, XTBD1, ZBED5, ZBTB4, ZC3H10,
ZC3H6, ZC3HAV1L, ZC3HC1, ZKSCAN1, ZNF398, ZNF512, ZNF692, ZNF770, ZNF830, ZNF837, ZSWIM1
